# metanephric proximal straight tubule development

Organism: Mus musculus
Source: Gene Ontology annotations
Aspect: biological process
Evidence codes: IEP expression pattern

The process whose specific outcome is the progression of the metanephric proximal straight tubule over time, from its formation to the mature structure. The metanephric proximal straight tubule is the part of the metanephric descending limb that extends from the metanephric proximal convoluted tubule to the metanephric descending thin tubule.

Genes annotated directly (1):
- Aqp1 (aquaporin 1): involved in, IEP PMID:18618131

Identifier: GO:0072230
Synonyms: metanephric S3 development
Parent terms: is a proximal straight tubule development; is a metanephric nephron tubule development; part of metanephric proximal tubule development
